GO term: nucleotide catabolic process
Species: Xenopus tropicalis
Database: Gene Ontology annotations
Description: The chemical reactions and pathways resulting in the breakdown of nucleotides, any nucleoside that is esterified with (ortho)phosphate or an oligophosphate at any hydroxyl group on the glycose moiety; may be mono-, di- or triphosphate; this definition includes cyclic-nucleotides (nucleoside cyclic phosphates).
Identifier: GO:0009166
Synonyms: nucleotide breakdown; nucleotide catabolism; nucleotide degradation
Parent terms: is a nucleotide metabolic process; is a nucleoside phosphate catabolic process
Child terms with annotated genes: purine nucleotide catabolic process (45); pyrimidine nucleotide catabolic process (5); deoxyribonucleoside triphosphate catabolic process (7); cyclic nucleotide catabolic process (10); ribonucleotide catabolic process (40); diadenosine polyphosphate catabolic process (2); pyridine nucleotide catabolic process (27)
Aspect: biological process
Evidence codes: IEA electronic annotation

Genes annotated directly (3):
- upp2 (uridine phosphorylase 2): acts upstream of or within, IEA
- nt5e (5'-nucleotidase, ecto (CD73)): acts upstream of or within, IEA
- upp1 (uridine phosphorylase 1): acts upstream of or within, IEA

Further genes annotated to more specific terms (52):
nudt17, pde9a, entpd4, pde8a, hk1, aldoc, hint1, gpi, pfkp, gck, pgam1, sarm1, tpi1, pfkm, pde4d, hkdc1l, pde4c, nt5m, dctpp1, samhd1, pde2a, pgk1, pde8b, hkdc1, eno1,
fhit, nt5c2, nudt4, pde4b, LOC100492955, gapdh, pklr, nt5dc4, eno4, nudt15, pkm, nudt12, aldob, bpgm, entpd7, pde9al, cnp, pde4a, LOC116407927, pgam2, dut, LOC101730829, hk3, LOC100493823, itpa,
eno3, aldoa
